Hypereosinophilic syndrome
Homo sapiens, DisGeNET, curated associations

UMLS: C1540912
Class: Disease or Syndrome

Associated genes (4):
- PDGFRA (platelet derived growth factor receptor alpha): score 0.60; CGI, CTD; 2 papers
- FIP1L1 (factor interacting with PAPOLA and CPSF1): score 0.40; CTD; 2 papers
- JAK1 (Janus kinase 1): score 0.30; GENOMICS_ENGLAND; 1 papers
- ETNK1 (ethanolamine kinase 1): score 0.30; CGI; 0 papers
